Transcription factor: VENTX (VENT homeobox)
Species: Homo sapiens
Database: ChEA3 tissue library, innate immunity
Content: genes co-expressed with the factor in samples of this tissue

Co-expressed genes (300):
RASGRP4, C1orf162, DENND1A, MS4A6A, DOK2, KLF2, AIFM3, PLB1, RNF166, RP11-848G14.5, RPL7AP64, COTL1, TLR5, CIDEB, CMTM7, GABARAP, CTDSP1, CSF3R, FCN1, DPRXP4, CATSPER1, ARSG, TAFAZZIN, REEP4, FOS,
IER2, PTPN18, NAPRT, RP11-497H16.7, PEAK3, CD302, LTB4R2, CNPY3, ARRDC1, CCDC170, SULT1A4, ARHGAP26, TOR2A, SULT1A3, DISC1, NAGA, LRRC25, ZNF467, PPM1F, VSIR, FRAT1, CD1D, FCGR2C, FPR1, PYCARD,
HCLS1, RIN3, ZNF185, IRAG1, RNASE6, LST1, AC011380.8, CD244, RGS18, TBC1D22A, MAP3K3, RGS19, LMO2, ARHGAP4, ALS2CL, PARVG, LILRA1, KCNQ1, NAIP, LTBR, LILRA6, CCNH, AOAH, LINGO3, IKBKB,
DUSP1, RNASET2, SIGIRR, NLRP12, TBXAS1, SLC16A5, FES, STX10, VCAN, C17orf107, KCNH3, CHRNE, OPRL1, LILRA2, CAPN3, NADSYN1, DYSF, MS4A4E, DEF6, NPEPL1, UBXN11, DOCK2, LY86, CORO7, MNDA,
ASGR1, CD33, LEKR1, DAZAP2, CHN2, BEST1, SULT1A1, SIGLEC22P, REPS2, TSPAN32, LTB4R, HLA-DMA, ARRB2, BLVRB, GMFG, PHKG2, FLI1, CD93, UTF1, GSTK1, SLC46A1, CIROZ, MYO7A, ZSWIM7, MAN2C1,
KCNK7, USP3, RIN1, RPS6KB2, GRK2, GPR35, CFP, HCST, CD300A, ADAP2, NFAM1, STXBP2, ADISSP, TMEM150A, SLC2A9, ARF5, SLC67A1, DAGLB, CD180, IMPDH1, RNPEPL1, NINJ2, FYB1, ARHGAP45, CCDC149,
KLF4, PHKA2, TTC7A, NOXA1, CLEC3B, NISCH, JAML, HLA-DRB1, NHSL2, NLRP3, MAP3K1, NAGK, KLF3, NUBP1, GPBAR1, ZNF815P, CPPED1, USP4, BST1, SH3TC1, SLC24A4, WAS, TMEM71, RPH3A, STING1,
COMMD4, SORL1, SLED1, KRT26, B4GALNT2, HPS1, ZNF331, HDAC4, CTD-3187F8.15, HACD4, RP11-631M6.3, OTUB1, RP11-272L13.4, RREB1, MYBPC3, SIPA1, ARRDC2, CLN3, SLC46A2, RNH1, RASSF1, YIF1B, DPEP2, DENND4B, TMEM256-PLSCR3,
VPS16, COMMD9, HAL, RARA, MYO1F, PLEKHG2, AIF1, PPM1M, VPS28, RBP7, GIMAP4, ABHD11, TLE3, ZGLP1, ACRBP, EXOC3, ARHGAP9, SIGLEC14, NDUFS7, MIF4GD, EML3, LSM10, TYROBP, LIMD2, ANG,
YPEL2, GIMAP1, EPOR, DHRS7B, SVBP, SERP1, SHKBP1, ERMN, CEACAM4, SHROOM1, NHERF4, DUSP23, ALDH3B1, IFFO1, CARS2, TPCN1, ACOT11, SRA1, NR4A2, C9orf72, CPVL, NR1H2, HSPA7, OTULINL, PECAM1,
BIN2, KCNK6, RELT, ZDHHC7, RXRA, TRABD, LY6G5C, PLCB2, PER1, LAMTOR4, ADAM15, HSD17B11, ZFP36, C5orf58, S100A4, IGFLR1, SASH3, LYL1, FXYD5, C19orf38, ENTPD6, CST3, GAB3, CIMAP1B, TSGA10IP,
RGL2, PDLIM2, ASRGL1, SLC12A9, LAMTOR1, PAQR7, GPR65, FCSK, NUP214, KLF11, ASGR2, EME2, LPAR6, FOSB, TMEM205, SIGLEC9, ZNHIT1, HHEX, CLEC12B, ADHFE1, KAT8, RP11-848G14.2, LRMDA, DELE1, MIER2
